Set: FLI1::FOXI1
Species: Homo sapiens
Database: Harmonizome dataset JASPAR Predicted Human Transcription Factor Targets 2025
Link: https://jaspar.elixir.no/matrix/MA1950.2
Set type: transcription factor
Association: target gene-transcription factor associations predicted using known transcription factor binding site motifs
Measurement: association by computational motif search

Genes (2500):
H4C15, NME8, H3C7, SULT1C4, TG, CT45A8, RNFT2, SPRING1, MPZ, PLEKHA3, MPG, FRMD4A, ZNF397, TRIM26, GYPE, CLEC1B, CRLF2, SLAMF8, LDB2, CCDC70, CD163L1, H2AC11, SLC38A5, BTN2A2, SEMA3G,
CUL1, BRDT, MOGAT2, CD1B, SMIM30, UGT2B10, SERPINB8, LGALS7B, TAS2R38, H2BC4, FYCO1, SLC39A13-AS1, ZNF705A, DMTF1, RNASE2, SPATA17, SYNPO2, CXCL10, OR1L8, PARP8, SIRPB1, PCDHGA4, MTMR9, CSTA, CDH24,
IL37, CT45A7, ALDOB, CD207, KCNMB3, BCR, EPCIP, PPAN-P2RY11, EGFL7, ACSM4, CD200R1, CT45A10, P2RY8, VAMP7, SERPINE3, CEACAM21, ARHGAP28, AGXT2, CST7, ZP4, COPS3, PIGB, UGT2B28, IQCF3, FAM25G,
SMIM18, TERB2, HCAR2, ALPK1, ZNF488, MTMR2, DAO, AZIN2, SLC48A1, TSPO2, CP, ZNF160, VWA2, ARHGAP11A-SCG5, PIK3C3, NRSN2, SCARB2, CASP7, DAZAP2, GPATCH2, FILIP1, C3AR1, DUSP19, SLC26A11, ALG10B,
SPACA3, SH3BGRL, SNAI2, EIF3D, RNASE3, CALM1, FAM90A15, FAM90A20, FAM90A5, FAM90A13, FAM90A14, SLC16A9, CSAG2, SF3B5, SCGB2A2, SPANXA2, C2CD4A, AGMO, CLN3, KMO, PDE4D, GNB3, CASC3, KRTAP4-3, NEGR1,
OR10G2, THOC3, SLC13A1, GRIA4, ERC2, PATL2, B2M, DEFB115, ZSCAN9, PLEKHS1, SEMA6C, UGT3A2, RORA, COG8, KRTAP3-3, CFAP73, TACR1, OR6A2, MRPS21, CLRN1, CYSLTR2, HERC2, HRCT1, MS4A7, MS4A14,
RDH16, CYP2E1, MTRFR, OR11H7, PLPP6, FA2H, CYP4Z1, PAPPA, SETD7, RAB43, CPHXL, OR2T5, PLAC8, CYP27A1, KIAA2012, PNKD, SLC25A2, FAM234A, FMO3, NAIP, USF1, GSTA3, TAF11L7, MPHOSPH10, MCEE,
SGPP2, GPR42, GRWD1, POLR1B, CCN4, POF1B, DNM3, KRTAP2-3, MED23, BCHE, HTRA2, XKR7, ANKRD66, OR12D3, RRH, REXO2, RHOF, ZNF561, CENPS-CORT, HOXB8, MRAP2, SOX4, ALG12, RNASE11, CD69,
TCEAL2, ZNF547, GUCA1ANB-GUCA1A, LOC100996750, C1S, PPP1CB, PCDH15, A4GNT, DEFB4B, SMIM24, HCAR3, TREML2, GOSR2, NDUFA2, PPP5C, LACTBL1, PTP4A1, KRTAP5-11, SOS1, ASPHD2, TNN, FAM177B, KCNH8, ZSCAN10, MICU1,
AGGF1, IZUMO1, ZNF564, APOBEC3B, MRPL24, MMP25, KRTAP20-2, STOML3, PCDHGB2, OR4D9, PARS2, ZFP91, RAB3GAP2, SERPINA9, ZKSCAN2, SNX20, APOBEC3C, SLC10A2, HLA-F, LIX1, CAPZA3, PLCZ1, RAB27B, PITRM1, RNF43,
FSBP, YY1, PLCXD1, ZNF705B, TIGAR, OR5K3, LINC02762, CHGA, FAM135A, BTN3A3, HNF1A, MGST1, ASRGL1, RNF215, NKTR, KRTAP3-2, TSHB, SIRPG, USP26, STRADB, ARHGAP11B, PCDHA4, SLC8A2, METTL21C, CEP85L,
SPATA24, COL5A2, SLC1A4, HERC3, ERICH2, FPR3, OR4K3, FOLH1, FAM90A17, FAM90A16, FAM90A9, FAM90A8, FAM90A18, FAM90A3, LRRCC1, MS4A6E, TM4SF5, BROX, PRMT6, PCDHGC5, RGL4, PDXDC1, MALSU1, RABGAP1, CCDC32,
GIMAP2, LRIT2, OR52E4, NTMT2, BRIX1, USF3, CFAP300, TMEM161B, ADAMTS6, KRT15, H2AL3, LRRC53, KRTAP5-2, MYH16, NQO2, TAL2, ATP2C1, LY6G6F, SPINT2, CCDC169-SOHLH2, IRAK3, GHDC, SMTN, SENP8, C1QBP,
HS6ST2, FASN, OR1S2, ABHD16A, OR2M7, AREG, ZNF366, HERPUD2, MT1G, CPLX4, PHOX2A, PTK2, GOSR1, NCAPG, CEP164, MYPN, KALRN, UFL1, GPR149, ICAM3, GXYLT1, LPL, SLC1A3, OR5P2, PRDX5,
SPATA31A1, RUNX2, FOXD4L1, LOC124905743, PCDHB15, NECTIN3, ZFP3, THYN1, ACAD8, OR1D5, RAD51AP1, FERRY3, NEK2, RASSF9, CECR2, CCNT2, CHRM5, OR5B17, TAS2R31, GLRX3, OGFOD1, NUP155, TMC1, CRISP1, AHNAK,
DEUP1, CRYBA1, OR4N4, OR4N4C, CPXM2, GTF3C3, HOMEZ, MSRB2, OR8B4, CD33, HECTD2, AKNA, TNIP3, NPEPPS, SPIRE2, ADAT1, MAPRE2, PCDHB14, SNRPA, KRTAP23-1, XRCC1, TAS2R43, KRT39, ADAMTS12, MVP,
MNS1, F2RL2, VCF1, S100PBP, PCDHA7, ETS1, CNOT6, FPGT-TNNI3K, SCCPDH, WDR41, OR13C3, ABI2, RMI1, TMEM106A, TTC36, ZNF483, ISY1-RAB43, OR2A4, TP63, ERVFRD-1, MOGAT3, POLR3G, KBTBD2, DET1, ENPP3,
OR56A1, IL6, SMIM35, MPZL3, HTR3E, GPX1, SLC26A7, CCL17, MEOX1, PRSS58, FAM209B, TAS2R7, SLC39A6, GATA3, PLPPR5, AIFM2, GLRA1, MAP3K13, HTR2A, TXLNB, C1QTNF1, ZFP14, OR52B4, STX7, BARHL2,
POLR1A, ZMAT4, BIRC2, RIC3, TMT1A, NCF4, B3GLCT, ARAF, PGAP1, ACSS2, EXD2, XPNPEP2, TYRO3, CDH19, LINC02893, OR6B2, LRAT, SGK3, LYRM1, RAB27A, PMF1-BGLAP, SPINT1, CELF2, MTCH2, ORMDL2,
TMPRSS13, NDUFAB1, ANKRD22, RPLP0, ANXA5, OR8K5, OR10A6, ZNF451, BLM, PARP9, IFT74, PCDH10, TARM1, SPTSSA, KRTAP4-9, CPNE1, NME2, ATP5MC2, TVP23C-CDRT4, UBAC1, HLA-DOA, IL9R, MXRA8, GEMIN4, CCDC149,
SEPTIN7, CDC37L1, TTF2, BAG2, SHC4, RXFP4, OR7E24, ELAPOR2, OR12D2, SUMO4, PCDHA2, ZP2, MECP2, SLC6A11, OR4F29, OR4F21, OR4F16, BTN3A1, SEMA6D, TBCK, PGK2, GABRB3, MPLKIP, CHST4, ALKBH8,
KRTAP13-4, CNBD1, BNIP2, TAX1BP1, GRXCR2, CEP83, SYT12, MLPH, MUL1, CCR6, VPS41, OR10V1, TAAR1, SLPI, BLVRA, HEPACAM2, NFILZ, TMEM107, LILRB4, OR2L13, TANK, POLK, HDGF, PCDHA3, PSG6,
LGALS9C, OR4S2, THSD4, ZNF345, NT5E, TARS1, FBXL15, IRAG1, SLC7A8, TRIP11, SLC31A2, RTRAF, CARD18, GOLT1B, RECQL, GRAMD4, ZNF266, DRAM2, PTPRC, TNFSF10, CCL23, WBP1L, ZNF334, CNTF, HEATR9,
COMMD3-BMI1, DNASE2B, ALAS2, ALG1L2, TMEM276-ZFTRAF1, BHMT, RPS5, RINL, PCDHA9, SLAMF1, PIK3CG, CRYGS, GRIK5, CNOT10, OPTC, SAMD11, SEMA3D, GPR55, NUMB, FGFBP2, TREML1, ZNF407, COMMD8, FGF1, GHRL,
ACTG2, FIP1L1, LRRC2, CENPK, TMPRSS5, CSNK1G3, BCL2L2, LARP1B, CFI, LIPM, OR4F17, SYNPR, SSR3, LY96, GABRB1, GABRA4, PRSS3, ARMC3, LRRC66, APOBEC3D, LPIN3, P2RX3, DRC8, CSNK2A2IP, GPA33,
CXCL1, RAB33B, EXOC3L1, RNASE6, KRTAP9-6, TTI2, CA1, BCO2, ELP4, IMMP1L, RMDN2, LPXN, UBXN11, KTI12, SLC37A3, SORBS2, VGLL4, NTS, OR1D2, CD226, NDUFV2, TPO, S100A10, MED12, RCC2,
FAM110A, RNF169, GTF2I, STPG1, IFNA7, OR12D1, USP53, SPRR2G, OR5T3, CAPN11, TEDDM1, GNRHR, S100A13, MUSK, CPE, CCDC169, GNL3, VEPH1, GBGT1, OR2T27, GTF2IRD2B, EBF4, CORO1B, TM4SF1, DEPDC1B,
NUP107, ABCG2, ATXN1L, TBCA, CSRP1, ANKK1, TGFBR1, OR51V1, PLAC9, TRIM39, OR2AP1, IFNA16, CXCL5, ARHGEF18, TMEM106B, PDCD4, CACNA1A, SYK, KIF20B, TMEM202, TTL, HLA-A, ZBTB1, MYLK3, BDH2,
MRM1, GAR1, PI3, MARK1, ASF1B, RIPOR2, S100A9, TENT2, ZNF579, IGFLR1, BLZF1, GJE1, OPCML, GPR152, RAPGEF5, DCUN1D1, OR10AD1, TOX4, ZC3H11B, TCHHL1, EPGN, ARHGAP4, OTOL1, FAM229B, RNASE7,
VPS13A, SNX9, IDH3A, OR5V1, LOC105378220, ABCA6, DEFB112, KRTAP5-7, OR2AE1, KRT31, DGAT2L6, RASSF3, ZNF780A, RERG, SNU13, GRAPL, PDHA2, GLYAT, CNEP1R1, PERP, ZNF14, ZNF596, GOT1L1, SH2D3C, SPATA31A7,
SPATA31A5, SPATA31A6, CD3E, DNPEP, WASH8P, STAB2, C5AR2, PLCB1, SCN2A, OR13C2, LIPT2-AS1, MMS22L, ICE2, KRTAP6-2, DDX18, FXYD6-FXYD2, CKMT2, BMP4, WFDC9, LYPD4, KCNJ6, OR4C6, RXFP1, PCDHB10, IL36R,
ARRDC4, ZNF83, MTNR1A, CRYBG1, EPS8L2, TUT7, GCA, XDH, AHR, MESP2, SUN3, RNF168, COX8C, ZNF521, PDE2A, SLC9A7, TULP4, ZNF674, PTPN12, MYO1A, SACK1A, FAM13C, SIGLEC15, DBF4B, DCLRE1B,
EPHX4, TM4SF19, AHSA1, VIPAS39, SEMA3F, MPP2, MSN, AVIL, AP1AR, HLA-DRB3, TAF2, PKN1, FOLR2, NECTIN4, CFAP161, ISL1, BHMT2, OR13C9, GALNT15, DGKB, RCAN1, IVL, UBE2Z, FAM221A, SLCO1B1,
BLOC1S6, EXOC1, ACCS, SPARC, WRAP53, DHRS7C, PHOX2B, UEVLD, MISFA, LGALS12, IL26, AGTR2, XNDC1N, CCNB1IP1, NCEH1, PCDHA11, TMEM156, OR52B2, NPY4R2, SET, DCTN5, PALB2, MINDY1, PRUNE1, CPSF6,
MTERF3, ST8SIA1, ZNF365, ASCL4, SPANXN4, EIF3F, RCOR3, PCDHB16, SETD6, NEBL, UGT3A1, GABRP, LHFPL1, TCF23, MID2, PHLDB1, ABI3BP, FCGR2B, OR4K17, H3C13, SLC35G1, PDCL, TBX15, CTSC, COQ10B,
ZNF852, SLC39A2, FCGR2C, SAMD15, XCL1, PHKB, MMP12, GBA3, LRRTM4, GNA12, TRAPPC3L, OLFML2A, AUP1, OR5I1, PPBP, LARP7, AMIGO1, PCDHB7, CNOT4, SPATA16, ETDB, EYA1, BIRC3, CDK16, SLF1,
ZNF225, MAGIX, CTSO, RABGGTB, TMEM123, DROSHA, PRMT9, GIGYF2, P2RX1, APPBP2, SHC1, TMEM35A, ZC2HC1B, DUSP22, GSR, OR2B2, MRPL13, SEPTIN14, CD160, IFNA8, OR2W1, DHX8, SMIM17, PDHX, PIGW,
CHTOP, EOLA2, SRP19, ZGRF1, RPS6KC1, CHMP4B, ANKRD45, KCNRG, PDPN, MGST3, PCDHGB7, OR51T1, MBD3L2B, CCL24, TAS2R41, ARPC1B, CNOT2, PIK3R3, ELP2, HORMAD1, ADAMTS19, GSN, SSTR1, SLC38A2, CCDC159,
ITLN1, TCEAL6, RNF182, MYL10, PLEKHG1, IFNA17, ACKR4, PLPP5, ZNF845, OR5H2, SLC24A4, PTRH2, CDY2A, SNX25, WDR75, ZNF143, SDC2, HPS1, LILRB1, KRTAP8-1, VAPB, TTC14, OR2S2, FCRLB, PTAFR,
DNAJC16, CFHR5, SMIM42, CFTR, OAS3, PSG4, PI15, ZDHHC7, GFRA2, PTRH1, LIX1L, IL36RN, NUTM2F, OR5M1, TMEM121, DMXL1, REG4, CR1, ZNF502, CEP44, NOBOX, FAM111A, SEMA4A, KLHL10, RUMY4,
CRYBB3, TMLHE, TIGIT, TGFB2, LCE2D, KIF1C-AS1, IFT88, MEI4, IL13RA2, LHX8, GJA10, LUZP4, GOLGA8B, SCGB2B2, KRTAP2-2, TM6SF1, OR4F15, ZNF404, VWC2, GGT7, CDKN1B, DDI2, SLC38A3, CENPVL1, AGR3,
CASP9, INPP1, GOLGA1, SSB, SPAAR, OR5M9, AMBRA1, OR5D3, OR6C76, PFDN4, SAPCD1, MICAL2, SEMA3A, CTSS, CPAMD8, SKAP2, NPIPB13, ANKS4B, RPS6KA4, LRCH2, RPL41, ADAP2, NECAP1, RBMY1D, GFM1,
LRRC39, TUBA8, LCN9, OR7G3, PRPS2, GLIPR1L1, HAPLN4, SCYGR3, IL20RB, COQ4, FBRS, PFN2, PRKAG3, DPH2, CYB5B, LYG1, ATF3, KPNA2, TRIM44, SLC5A7, SENP7, ATP6V0A2, AKR1B10, TNKS2, OR2T2,
UCN2, HHLA1, ACTL10, DTD1, PRR23D2, SPRY3, SPARCL1, UBE2NL, SH3D19, TIAL1, E2F6, IRX5, XAGE1A, RFTN2, SARNP, CREB3L1, ALDH3A2, MAGED2, VAV1, ANXA10, CCDC82, JRKL, ODAM, NEDD9, NKG7,
VPS25, ZNF417, SPANXB1, TBC1D31, GPR161, CIROZ, TTBK1, KLK10, PDCD1LG2, NOX3, PLA2G4A, TOPBP1, NAA15, NLRP2, NOL6, EIF2AK2, IFITM1, ALG6, PARP10, OR2T10, KCNK16, KLRF1, ISCU, SPINK13, NDUFAF1,
CLEC19A, CYP21A2, TNFAIP6, OR7A17, ANTXR1, RMND5B, FAM163A, ITM2B, ZNF484, SLC6A1, PDE5A, KIF24, OR4X2, ANAPC16, GARNL3, TRIM5, OR56A3, LSM12, EIF2AK1, FCRL1, SENP1, SRFBP1, UBAP2, ZNF479, GPR19,
SCG3, SLCO1B3-SLCO1B7, WNT3, WNT9B, LRRN4CL, CBR4, ZNF723, DENR, CYTL1, HLA-DPA1, KRTAP29-1, FN1, EDN1, MTERF1, PRR20E, ARHGAP31, PFKM, CD70, CLDN23, ZNF679, XPC, MNDA, OR2J3, APOB, OR52R1,
PINX1, PSME1, SDE2, MT1HL1, LIAS, RPL9, CYP4B1, A2M, GZF1, ANKRD35, TMEM94, DDX49, HPGDS, APOBR, S100A7, TAF1L, ASB5, TRO, THAP10, FAM32A, ASIC2, TUBE1, IL3RA, NBDY, TMEM212,
TXNIP, PUS7L, TENT5D, NANOS2, IFT122, CD36, IL5RA, RPL13A, GDF6, RBMXL2, GRPR, LRGUK, RFPL4AL1, AK2, OR51F1, CLEC12A, CDH15, HNRNPA3, HSD17B8, GLYATL3, PLEKHG7, KRTAP19-8, OXLD1, CCDC137, SPINK9,
BBIP1, LAMP5, PLPPR1, RBPJL, PTPN9, KRTAP9-8, P2RY2, FBXO43, SLC39A9, TTC29, OR7A5, KRTAP10-11, NPIPB6, PSG8, SMIM3, ZNF214, IGSF6, UCK2, TMCO1, GABRB2, PYURF, PIGY, SCGB1A1, EFCAB7, VAT1L,
CHMP1B, OR51A4, OR4F6, MTNAP1, DCAF8L2, RPP38, SIRAL2, SNRNP25, MSANTD5, SNRNP48, CLDN18, GABBR1, RNF7, CD99, CMTM7, LPGAT1, APOA2, SELENOP, TSPAN10, SPAG1, MAB21L2, KLHL36, TBXT, HIF1AN, APOBEC3G,
KRTAP26-1, CDKN2AIP, OR11H2, CELA2B, JPT1, CEPT1, BTBD10, CST11, OR6M1, CRNN, TIRAP, KCNK2, COMMD3, TAF1D, MED17, OR5AP2, CD79B, TCP11X2, CABS1, TSBP1, SFT2D1, OR5J2, ZNF532, CTAGE15, DEFB4A,
CNTNAP1, HSD3B2, COL6A3, TDRD3, PSMA4, TRPC4AP, MMP14, MAB21L1, DCAF4L2, MSX1, LOC102724023, KCNC4, FCGR2A, SNAP23, ZNF106, CD200R1L, LCE3E, PIK3C2G, SERPINA5, PGPEP1L, ZFYVE1, H4C7, LSM3, GPR31, XPO7,
HMOX2, NREP, PFKFB2, OPA3, COA6, PAFAH1B2, PCDHB2, EPHB1, ZNF727, HSD3B1, PRKAR2B, SCYGR6, GAPVD1, ATP2B4, ZNF660, DAD1, MOV10L1, RP9, ASPG, GPR146, SLAMF6, CAPN13, TAAR6, TCIM, CFAP221,
PIAS2, MRPL30, POLR2K, SERPINB10, PRMT8, ZNF101, EQTN, AHSP, BTNL2, MATN1, PLG, WDR26, MOSPD3, CTAGE8, ICOS, FEN1, PAPLN, TLR4, THRSP, PPDPFL, MRPL37, FBXL18, ZNF676, POP5, ARHGEF9,
OR52K1, BTBD16, GPR62, H2BC14, NME7, SPRR2A, SPEM3, PDE4DIP, FAM110B, DDX39B, ARHGAP12, ZWINT, RAD23B, KIR2DL4, ALOX5AP, DCX, DYTN, KRTAP3-1, SLC27A5, OR7C1, ETS2, CHMP6, UBE3D, PIGU, TSC22D2,
OR1N1, SELENOS, FAM170A, GTF2F1, FAM187A, DEFB132, KRT5, TRIM3, CCDC88C, ZFP69B, HAO1, BBS1, NEDD4, UFC1, PLRG1, FGF14, TDRKH, CHRNB3, NFKBID, EIF3CL, KRT12, BRSK1, GLMP, LAMB3, TEX12,
TUBG2, METTL25, ATP6V0B, PSMA7, FMC1-LUC7L2, PCDHGB1, NT5C3A, IQGAP3, NADSYN1, TMC8, CIB2, SLC61A1, OR6C70, LIPH, CD82, IFNA13, PCNX4, OPN5, SPRR2E, FANCL, RAB29, MYOZ1, OR11L1, ECSIT, ZMYM6,
UQCRC2, FPR2, CDK5R2, GP1BA, MS4A8, ZNF737, NGEF, APOBEC3A_B, DEFB119, FNDC9, CA5A, CCDC50, CCL11, SPINK1, H2AC4, HMGXB3, TUBGCP5, IL18RAP, RAP1A, MPL, ANO7, DUXB, TNFSF14, TREM1, PPP2R3B,
GGTLC3, ZNF682, OR6X1, OR14J1, IL17F, RPS12, CFC1, TMEM109, SUSD3, XKR8, YTHDC1, CAMK1G, TOP3A, PAICS, CT45A5, BORA, MZT1, CASP12, ICE1, WAS, LIPC, ACTBL2, OR5F1, SCN8A, DDTL,
RPL36AL, DUSP21, KLHL34, PARL, MTO1, CGAS, TSHZ3, OR51B4, FNDC5, MRGPRX2, LEMD3, KCNK15, HMGN5, IL27, SF3B4, CDK1, REEP3, SLN, TOP2A, RND3, SNW1, IGFL3, SUMF2, UTF1, HMBOX1,
INTS9, NUP210L, INHBE, NIM1K, ZNF354C, MMGT1, EYS, OR8H3, DKK2, CCR5AS, STEEP1, FHL5, KIR2DS2, KIR3DL1, CLCA4, SMCO3, GBP4, ITM2C, ARMH4, SART3, GPR83, ELMO2, ROBO4, ZNF672, BZW1,
OR8H2, HMHB1, MLLT11, FBXL7, BORCS5, ZC3H15, PRICKLE1, OR52A1, PTP4A2, DHX33, P3H1, OR2J1, CYGB, ZNF217, YEATS4, CRYBB2, PTN, ZNF836, GTF2E1, VRTN, ABCD4, CCDC83, TMCO2, GNE, TBC1D3I,
OR10S1, IL22, HIGD1C, CDHR1, ATP5PB, SDR42E1, AMY2B, POU4F2, CABP4, COQ8A, TAF11L9, FERMT2, DPPA3, NOPCHAP1, TAS2R10, CNTRL, SMIM13, OTUD3, FAM186A, PRR9, NPPC, MYH3, SLC25A53, ORC5, TSPAN18,
CCN6, ADGRG3, CCNE1, ACSL4, ITGA2B, TET2, GALP, ZNF3, CCDC81, SNRPG, TRIM64, CRISP3, SENP6, MAGEF1, UPRT, OPN3, SPATA13, IGFBP1, CCNY, CD40LG, HLA-DMB, ASB4, PPRC1, PLK2, CASQ2,
LCE3D, RTP2, GSPT2, KLK2, SLC28A1, ATP9A, TMEM52, DEFB105B, ATP13A4, PCDH11Y, CREB1, SNX31, GABRR3, COG7, MAP3K7, AAK1, IFNW1, EIF5B, MMRN1, DSCAML1, H3-7, HMSD, OR10D3, LALBA, OR6K6,
CCT3, ATXN7L1, CPT1B, HGS, PNLIPRP3, CRISP2, FBXO38, EXO5, IRAK4, TOMM40, ABRAXAS1, CRYZL1, ATN1, NDUFAF5, ANKRD37, CLEC18C, NID1, SIRT7, SULT1C3, PRDM7, BCAS1, KCNF1, ERBB2, CSF2RB, SASH1,
MAOB, CEP128, BCDIN3D, C1GALT1, RIMBP2, ZFAND6, ANKRD49, MRE11, OR52E2, FKBP1C, MED28, ING1, SEL1L, CNTN2, IFNA14, PNLDC1, GAP43, RSPO3, PMS2, AIMP2, ARMCX1, KRTAP12-1, SPART, SSX3, CHAMP1,
KIR3DL2, TNFAIP3, DHX38, MAFF, KLHL18, EEF2K, CCDC90B, ARHGAP32, SEMA4C, NDUFV1, MARVELD1, ZFPM1, LRRC63, CDKN2A, ASCC2, TFF1, RNF138, SURF1, SURF2, IL34, RAB12, PMPCB, FOXG1, CHL1, MBD3L2,
RTL1, GJC3, SMIM10L2B, SMNDC1, DNAJB5, BRS3, RAPGEFL1, PYHIN1, UTP3, ZC2HC1A, CCL8, RUFY4, DMRTC1B, PLGLB2, FGFBP1, ZNF33B, MTRF1, COLQ, DEFB1, AMY1B, PDGFC, UGT1A6, PEMT, SMIM20, HTR3D,
RBM23, MMP27, NSG1, PSMC5, ZDHHC5, SCML4, HSPA4L, SMIM10L1, CD180, FBXL22, BTN1A1, IFNL3, BAAT, LRP10, NDST3, EIF5AL1, PCGF5, GABRG1, LIPI, NXNL2, ZCCHC18, ST3GAL3, PPIB, PICALM, CELSR2,
CLCA1, LRIG3, ROS1, ZNF367, PHLDB2, PLXNA1, SMOX, MTBP, MMAB, RUNDC3B, SELENOK, KYNU, GLIPR1, ARHGEF7, RPL15, CREB3L2, BCO1, OR56A5, MAGEB3, CEP192, SLFN12, KASH5, EPN3, ASAH2, EMSY,
GPR63, ARHGAP11A, TAAR9, GYPB, KRTAP10-6, GSTO1, CHIC2, B3GNT3, SERPINB6, ZNF184, EFCAB6, SPA17, DECR1, RPTOR, PGM1, SUCNR1, ABHD16B, PNLIPRP1, PCP4L1, ARMCX4, TBXAS1, MAN2A2, CATSPERT, ACADS, SPRR2B,
ZBBX, DNAAF3, HELQ, MRPS18C, TRMT112, GBP6, CALHM3, EIPR1, BCL2L2-PABPN1, ANGPT1, ZNF280D, ARID3C, GGA2, LEMD2, TRHDE, SUFU, UPK2, FEV, BCAS2, NTAN1, PUF60, OR13A1, OR11A1, WHAMM, OR2AG2,
GABRA6, MESD, PSMD7, PCDHA5, CALHM1, PMM2, TCEAL4, OR4D1, EBAG9, CLDN22, PEBP4, FZD5, CCR3, CDY1, NEK1, RNF150, LSMEM1, XKR9, UBA6, RAB34, CRYGB, CCDC172, KPRP, PPWD1, IQCN,
NR6A1, RNLS, MEF2C, OR8H1, ENKUR, MYO15B, OR9A2, TMPRSS11A, IFNA4, IFNA10, TPTE2, CTSG, CD81, MBD4, ZNF860, FMO4, NMUR2, ZNF708, INSIG1, HJV, ITGB6, PCDHGA1, MCCD1, POTEF, MMP28,
GET1, HMGCR, PTDSS1, CYP7B1, GPM6B, SHBG, DYSF, AIG1, KCNN1, LANCL2, LRP12, ZNF410, GPSM2, TRAM1L1, SIRT4, CPB2, TMEM273, NBPF4, KRI1, AKAP6, CD52, SMAD4, DGCR6L, FOXI1, DUT-AS1,
ACP3, EPX, OTUD6A, TMC2, TMC3, ABHD5, PKD2L2, LRRIQ3, FPGT, CSGALNACT1, SCYGR4, CNTNAP3B, AGR2, ZNF507, KCTD14, KRTAP16-1, USP40, PLAC1, PRR14, PCGF6, SRCAP, ZNF197, NFAT5, RAB38, GRAMD1A,
OCRL, ZNF92, PCDHA6, HS3ST3B1, HSPB7, GPR84, PPP1R16B, MRPL10, LRRC46, TTC5, WDR5B, ZNF699, SPATA31A3, ACMSD, MAN2B1, WDR83, SPATA31C1, DHX34, PLEKHA8, CLEC7A, ECM2, USP7, LZTS1, CHMP2B, MEP1B,
RTP4, PDE8A, PCDHB4, ARL5C, IFI6, BEX4, CETN1, SENP5, TNXB, ERVK3-1, ZNF324, RGL2, HMGB1, SPHK1, LCK, COL6A2, OR2A14, ANKRD20A1, DMPK, PBLD, TINAGL1, PGM2L1, KLHL29, TSKU, RGSL1,
RAG2, EDARADD, SPAST, SETD1A, RPL26L1, PPARG, KXD1, RNF145, TTF1, GEMIN7, POLA2, CAMK1D, PPP1R3A, OR10A3, MUC15, ZNF883, FRK, KRTAP22-1, NME9, PTCD3, BDKRB1, CD6, TIMM23, TIMM23B, HSD11B1,
KIF23, GSX1, OR1M1, AADACL3, PAGE2, COLEC11, CCDC15, IL17B, QARS1, PROS1, ARL13B, CROT, PAQR3, GPR34, ANGEL2, CCL5, MKRN3, GLB1L3, ZNF302, XRCC5, TFEC, OR10A5, OR4K14, CYP4A22, UGT8,
POLR1D, C1QTNF3, COL13A1, SOAT2, OR4N5, TIMELESS, LINC02610, ZNF626, BICDL1, SNRPE, EIF4E, TMED8, CACNA2D4, MYLK4, SMIM8, FICD, MAGEB17, ZNF19, CYRIB, ACAP1, ATP13A5, HYOU1, SPNS1, FABP12, NUPR1,
VPREB3, CD48, ST6GALNAC1, CYP7A1, UPK1B, GPNMB, GPR101, LIN9, UBQLNL, TEX47, KLHL9, SERPINE1, FCN3, LCE3B, CSDE1, KRTAP11-1, CALML6, PCLO, SCNN1G, OR8G5, TSLP, NGRN, RBP7, CACNG2, IBTK,
IFIT3, TPGS1, BCL2L14, PMEPA1, ITGB3BP, SPATA31C2, SEMG2, THAP9, FABP2, PCDHB12, CELA3A, ADAMTS15, AK8, KRTAP19-1, CNTNAP5, MAGEA12, CSAG1, RNF2, DCAF12, RNASEH1, RPE, LACTB, MAGEA3, ACOT2, SLC25A38,
FDXACB1, RPA3, OR1A1, RPL39L, SAR1A, CELA3B, COL14A1, CEACAM5, LDLR, RGS20, TAAR5, PTPRU, ABCB9, PGAP6, GCLC, TXLNG, CHCHD2, GLI3, ADORA1, NEDD4L, LYZ, H2BC11, TEFM, CMTM6, SLC25A31,
LCE3C, RBMY1F, RBMY1E, PTCD1, ATP5MF, ATP5MF-PTCD1, NSUN7, ALG2, SEC61B, OCSTAMP, MAK16, DMRTC2, ULK1, KCNA5, SBF2, SPRR4, TUNAR, TMED7-TICAM2, GPHB5, ABHD14A-ACY1, SPANXN1, SHOX, NPL, MBD3L4, RNPEP,
CC2D1B, TMEM223, SDF2, EAF1, F5, GPAT2, ATP2A1, HKDC1, GP2, PIGBOS1, CRELD2, G2E3, SPPL2A, DPPA4, STK4, MBNL1, ZNF136, NT5M, ENG, ATF6B, SLC28A3, POLDIP3, TNKS, RAB3A, SLC20A1,
EFNA5, GRINA, VSIG2, CCM2L, MAML3, DMAP1, KRTAP21-3, BLK, TPSAB1, YIPF6, ZNF454, SHCBP1, SCRN3, CIRSR, HOXB4, PRORP, MMP8, CCDC171, TRAK2, TSPAN32, ZNF45, VN1R4, GCC1, ZNF212, SLITRK3,
ZNF462, CYP1A1, SYCP2, MEST, NLRP2B, PRAMEF6, PLEKHO1, PLAA, SP8, HLA-DQB2, LEPROTL1, TRIM55, PIKFYVE, GRK3, YY2, BLNK, UBE2D2, MTFMT, DRD2, OR2D2, ACOT9, BAZ2B, MYRFL, VANGL1, ANAPC10,
PGGT1B, OR10A4, DOC2A, PATE4, IL17RA, PDE4B, NDP, SEC24D, ACOT1, MAPK8, IRGC, CC2D2B, NUBP2, VSIG10L, GDI2, GDF15, MAP4K4, MSANTD3-TMEFF1, CORO7-PAM16, ZKSCAN8, OR56B1, XRN1, TRUB2, TIMM17A, AGAP9,
OXR1, RPL30, ALDOC, PCDH17, USP30, ADH7, SARDH, TIMM8A, NBPF12, RSPO2, LEPROT, KPNA7, SLC10A1, NIPSNAP3B, PALD1, PEDS1, RRN3, ABCE1, GNG14, HYLS1, PI16, AKR1A1, CCDC97, HNRNPA0, WDR19,
FABP6, SEC22A, ZNF445, PIF1, ST3GAL2, ZC3H4, MRPL47, NDUFB5, DCUN1D3, ERI2, ZNF396, TIA1, OR5B12, NME5, NLRP4, FAM156B, AUH, SNRPD2, QPCTL, EXOC5, ZNF559, KIF14, GNA15, UBL4B, AIF1,
CFDP1, SPATC1, TJP3, HACL2, OR13J1, ADGRL4, MXD1, TATDN1, MKS1, PDE6C, FAM216B, NOSTRIN, NECTIN2, BLTP1, TIMM21, MAN2B2, S100A4, S100A3, DEFB124, OVOL3, PTPRG, UBXN7, ZNF562, ZNF317, OSBPL5,
ATP9B, PABPN1, FGD2, ARL6IP6, GGT5, HRH2, TMEM214, PTH2R, HSD17B3, MIX23, TMEM31, TMPRSS2, TEKTL1, AGO2, TMPRSS3, PMEL, LNX1, DSCAM, CTSL, SLC35F2, RAB39A, CDH17, CLDN10, ATL1, MTG1,
AGPAT4, COL10A1, UHMK1, STBD1, PARD6B, PM20D1, JCAD, GPX4, OR52E8, ENO4, TM6SF2, DYRK2, RAB14, OCIAD1, SIN3B, POU5F1B, H2AB2, MEIOB, CLDN5, FUT3, RPS21, DNALI1, REC114, TBXA2R, KCND1,
OAZ3, NPPB, CKMT1A, CKMT1B, TCAIM, ZNG1F, ZNF510, KRTAP19-4, PIK3R6, SPATA31G1, USB1, HGFAC, ZMIZ2, HROB, NCK2, SYT1, BNIP1, ARHGEF12, ANKRD55, POC1B-GALNT4, KRTAP5-4, KLRF2, ZNF79, RASSF2, CLDND1,
SLC39A1, RAB7A, FGA, PTS, MYO1G, PROC, SAA2, TNFSF9, MARCHF2, CARD14, ACBD5, H2AZ2, ZNF75D, ZNF449, DPM3, NUDT2, ZNF610, UNK, PAN3, SH3TC2, GSG1, C4BPB, COL17A1, HNRNPA1L3, TRMT9B,
DNAH7, ENTPD5, BBOF1, OR8K3, SLC22A9, SLX4IP, SMIM29, BPIFB4, VEGFD, VDAC2, BECN1, OR4C16, CYP26B1, CLIC5, TEX36, TRAPPC8, RNFT1, ACTA2, TRPA1, PGA4, PGA5, PGA3, FER, CLINT1, MAPK8IP1,
DZIP3, NAT8, DUSP11, KRR1, PHLDB3, ARHGDIB, MON2, MRPL49, FAU, APPL2, VRK1, CCDC182, KRT7, AKT2, BBS2, UGT2B7, SLC22A15, APOH, ANGPTL8, ZNF550, GRIP2, MAT2B, HSPBP1, SPAG11A, SUCLG2
